Organism: Homo sapiens
Source: Harmonizome dataset GO Biological Process Annotations 2025
Set type: biological process
Association: gene-biological process associations from curated gene annotations
Measurement: association by literature curation

Genes (2):
- MGARP (mitochondria localized glutamic acid rich protein)
- CRHBP (corticotropin releasing hormone binding protein)

Set: cellular response to gonadotropin-releasing hormone
Any process that results in a change in state or activity of a cell (in terms of movement, secretion, enzyme production, gene expression, etc.) as a result of a gonadotropin-releasing hormone stimulus. Gonadotropin-releasing hormone (GnRH) is a peptide hormone responsible for the release of follicle-stimulating hormone (FSH) and luteinizing hormone (LH) from the anterior pituitary. GnRH is synthesized and released by the hypothalamus. (Gene Ontology, GO_0097211)
Link: http://amigo.geneontology.org/amigo/term/GO:0097211
